# SDF2

Organism: Homo sapiens
Source: miEAA, NPInter mature

microRNAs (41):
hsa-miR-765, hsa-miR-4307, hsa-miR-944, hsa-miR-3163, hsa-miR-374a-3p, hsa-miR-542-3p, hsa-miR-2116-3p, hsa-miR-199b-5p, hsa-miR-369-3p, hsa-miR-640, hsa-miR-1322, hsa-miR-548n, hsa-miR-625-3p, hsa-miR-3150a-3p, hsa-miR-9-5p, hsa-miR-212-3p, hsa-miR-22-3p, hsa-miR-561-3p, hsa-miR-126-3p, hsa-miR-4282, hsa-miR-3139, hsa-miR-6835-3p, hsa-miR-2110, hsa-miR-579-3p, hsa-miR-4271,
hsa-miR-432-3p, hsa-miR-489-3p, hsa-miR-4306, hsa-miR-1270, hsa-miR-199a-5p, hsa-miR-4278, hsa-miR-455-3p, hsa-miR-670-5p, hsa-miR-409-5p, hsa-miR-125a-3p, hsa-miR-620, hsa-miR-1202, hsa-miR-1275, hsa-miR-185-3p, hsa-miR-1910-5p, hsa-miR-132-3p
